# snRNA processing

Organism: Gallus gallus
Source: Gene Ontology annotations
Aspect: biological process
Evidence codes: IBA biological aspect of ancestor; IEA electronic annotation; ISS sequence or structural similarity

Any process involved in the conversion of a primary small nuclear RNA (snRNA) transcript into a mature snRNA molecule. The primary function of snRNAs is processing pre-messenger RNA in the nucleus. They have also been shown to aid in the regulation of transcription factors (7SK RNA) or RNA polymerase II (B2 RNA), and maintaining the telomeres.

Genes annotated directly (2):
- INTS11 (integrator complex subunit 11): involved in, IBA; IEA; ISS
- INTS10 (integrator complex subunit 10): involved in, IEA; IBA

Genes annotated directly: involved in, IEA (11):
FTO INTS1 INTS12 INTS2 INTS3 INTS4 INTS5 INTS6 INTS7 INTS9 VWA9

Further genes annotated to more specific terms (14):
A0A8V0Y1R2 DKC1 EXOSC2 EXOSC3 EXOSC5 EXOSC6 EXOSC8 INTS8 LARP7 METTL16 METTL4 NHP2 TOE1 USB1

Identifier: GO:0016180
Synonyms: snRNA maturation; snRNA production
Parent terms: is a RNA processing; is a snRNA metabolic process
Child terms with annotated genes: snRNA 3'-end processing (17); snRNA modification (6)
